pancreas (part 4 of 6)
Mus musculus, Alliance of Genome Resources curated wild-type expression

Identifier: EMAPA:17503
Parent terms: is a foregut-midgut junction gland; part of gut; part of foregut-midgut junction
Child terms with annotated genes: body of pancreas (7); head of pancreas (12); tail of pancreas (7); pancreas mesenchyme (93); pancreas parenchyma (187); pancreatic duct (131); dorsal pancreatic duct (6); endocrine pancreas (185); exocrine pancreas (96); pancreas epithelium (476); pancreas vasculature (19); pancreas lobe (83)
Aspect: anatomical structure

Genes expressed here, continued:
- Mif: (TS22, RNA in situ) PMID:14681479
- Acot4: (TS22, RNA in situ) PMID:14681479
- Syp: (TS21, RT-PCR) PMID:31323030
- F2rl1: (TS28, RT-PCR) PMID:20152175
- Ezr: (TS28, RT-PCR); (TS22, RNA in situ) PMID:14681479
- Jam2: (TS22, RNA in situ) PMID:14681479
- Nr2c1: (TS22, RNA in situ) PMID:17609113
- Acad9: (TS22, RNA in situ) PMID:14681479
- Tshz1: (TS23, RT-PCR) PMID:25918232; (TS26, RT-PCR) PMID:25918232; 1 more
- Adgrb2: (TS28, knock-in reporter)
- Ube2b: (TS28, knock-in reporter) PMID:24194600
- Kifc5b: (TS22, RNA in situ) PMID:14681479
- P2rx4 (purinergic receptor P2X, ligand-gated ion channel 4): (TS28, knock-in reporter) PMID:24194600
- Ddc: (TS22, RNA in situ) PMID:14681479; (TS22, immunohistochemistry) PMID:17967881
- Pcca: (TS22, RNA in situ) PMID:14681479
- Pafah1b2: (TS28, RT-PCR)
- S100b: (TS22, RNA in situ) PMID:12466854; (TS22, RNA in situ) PMID:14681479
- Txnrd2 (thioredoxin reductase 2): (TS22, RNA in situ) PMID:14681479
- Heyl: (TS28, knock-in reporter) PMID:24194600
- Arrb2: (TS28, knock-in reporter) PMID:24194600
- Grb14: (TS22, immunohistochemistry) PMID:39343875
- Sik1 (salt inducible kinase 1): (TS28, knock-in reporter) PMID:24194600
- Syn3: (TS28, knock-in reporter) PMID:24194600
- Cgn: (TS28, knock-in reporter) PMID:24194600
- Adamts9 (ADAM metallopeptidase with thrombospondin type 1 motif 9): (TS22, RNA in situ) PMID:15939373; (TS21, RNA in situ) PMID:15939373
- Cdc42: (TS23, RNA in situ) PMID:21267068; (TS28, knock-in reporter) PMID:24194600; 1 more
- Bbs10: (TS28, knock-in reporter) PMID:24194600
- Cp: (TS28, RT-PCR); (TS28, knock-in reporter) PMID:24194600
- Polr2a: (TS22, RNA in situ) PMID:14681479
- Ddx5: (TS22, RNA in situ) PMID:14681479
- Snap47: (TS28, western) PMID:16621800
- Epas1: (TS28, knock-in reporter) PMID:24194600
- Grhl2: (TS22, RNA in situ) PMID:14681479; (TS23, RNA in situ) PMID:21267068
- Cxcr3: (TS28, RT-PCR)
- Zmiz2: (TS28, knock-in reporter) PMID:24194600
- Toe1: (TS28, knock-in reporter) PMID:24194600
- Cdkl4: (TS28, knock-in reporter) PMID:24194600
- Edaradd: (TS23, RNA in situ) PMID:21267068
- Cds2: (TS28, RNA in situ) PMID:16023307
- Fzd1: (TS28, knock-in reporter); (TS28, RT-PCR)
- Pigq: (TS28, knock-in reporter) PMID:24194600; (TS22, RNA in situ) PMID:14681479
- Cbr3: (TS22, RNA in situ) PMID:12466854
- Atp5mg: (TS22, RNA in situ) PMID:14681479
- Pou3f4: (TS26, western) PMID:11834725; (TS23, immunohistochemistry) PMID:10903178; 5 more
- Gstm7: (TS22, RNA in situ) PMID:14681479; (TS23, RNA in situ) PMID:21267068
- Tmem54: (TS22, RNA in situ) PMID:14681479
- Angpt2: (TS26, RT-PCR) PMID:10359181; (TS20, RT-PCR) PMID:10359181; 1 more
- Otud4: (TS28, knock-in reporter) PMID:24194600
- Efnb3: (TS20, RT-PCR) PMID:16446123
- Vill: (TS23, RNA in situ) PMID:21267068
- Slc13a1: (TS22, RNA in situ) PMID:14681479
- Ncoa5: (TS28, knock-in reporter) PMID:24194600
- Pcp4: (TS22, RNA in situ) PMID:14681479
- Ramp3: (TS28, northern) PMID:10854696
- Nub1 (negative regulator of ubiquitin-like proteins 1): (TS28, knock-in reporter) PMID:24194600
- Mamld1: (TS20, RNA in situ) PMID:17086185
- Pam: (TS23, RNA in situ) PMID:21267068
- Skint3: (TS28, RT-PCR) PMID:18408721
- Ficd (FIC domain containing): (TS28, knock-in reporter) PMID:24194600
- Ccdc28a: (TS28, knock-in reporter) PMID:24194600
- Acsl3: (TS22, RNA in situ) PMID:14681479
- Spint2: (TS23, RNA in situ) PMID:21267068; (TS28, RT-PCR) PMID:20152175
- Thsd1: (TS28, knock-in reporter) PMID:24194600
- Aco2: (TS22, RNA in situ) PMID:14681479; (TS22, RNA in situ) PMID:17626619; 1 more
- Erh: (TS22, RNA in situ) PMID:14681479
- Rspo1: (TS28, knock-in reporter) PMID:24194600
- Hmbs: (TS28, knock-in reporter) PMID:24194600; (TS22, RNA in situ) PMID:14681479
- Reep5: (TS23, RNA in situ) PMID:21267068
- Rsph9 (radial spoke head 9 homolog (Chlamydomonas)): (TS28, knock-in reporter) PMID:24194600
- Sdc4: (TS23, RNA in situ) PMID:21267068; (TS28, knock-in reporter) PMID:24194600
- Hip1r: (TS23, RNA in situ) PMID:21267068
- Atf3: (TS28, RT-PCR); (TS28, knock-in reporter) PMID:24194600
- Zfp148: (TS28, knock-in reporter) PMID:24194600
- Gpr6: (TS28, RT-PCR)
- Ptn: (TS28, RT-PCR)
- Mboat2: (TS22, RNA in situ) PMID:14681479
- Foxo1: (TS28, knock-in reporter) PMID:24194600
- Dstn: (TS28, knock-in reporter) PMID:24194600
- Vdac2: (TS22, RNA in situ) PMID:14681479
- Atp5mk: (TS28, knock-in reporter) PMID:24194600
- Rgma: (TS23, RNA in situ) PMID:21267068
- Xpnpep3: (TS28, knock-in reporter) PMID:24194600
- Adam17: (TS28, immunohistochemistry) PMID:15739225; (TS20, immunohistochemistry) PMID:15739225; 6 more
- Cnot2 (CCR4-NOT transcription complex, subunit 2): (TS28, western) PMID:21741365
- Hk1: (TS22, RNA in situ) PMID:17626619
- Spred2: (TS20, RT-PCR) PMID:20934536
- Polr3h: (TS22, RNA in situ) PMID:14681479
- Bach1: (TS28, knock-in reporter) PMID:24194600
- Ackr4: (TS28, knock-in reporter); (TS28, RT-PCR)
- Fgfr1: (TS21, RT-PCR) PMID:12666204; (TS23, RT-PCR) PMID:12666204; 5 more
- Ca14: (TS22, RNA in situ) PMID:14681479
- Shh: (TS20, RT-PCR) PMID:26932670; (TS22, RT-PCR) PMID:31006513
- Acot1: (TS23, RNA in situ) PMID:21267068; (TS22, RNA in situ) PMID:14681479
- Slc39a7: (TS28, knock-in reporter) PMID:24194600
- Rcc2: (TS28, knock-in reporter) PMID:24194600
- Cyb5d2: (TS28, RT-PCR) PMID:19968755
- Hsf1: (TS28, knock-in reporter) PMID:24194600
- Zhx3: (TS28, knock-in reporter) PMID:24194600
- Mrpl22: (TS28, knock-in reporter) PMID:24194600
- Tgfbr1: (TS23, RT-PCR) PMID:12666204; (TS22, RT-PCR) PMID:12666204; 12 more
- Pdk3: (TS22, RNA in situ) PMID:14681479
- Col8a1: (TS28, knock-in reporter) PMID:24194600
- Entpd3: (TS22, RNA in situ) PMID:14681479
- Avpr1b: (TS28, RT-PCR)
- Trpc5: (TS28, knock-in reporter) PMID:24194600
- Akr1c13: (TS23, RNA in situ) PMID:21267068
- Chtf18 (CTF18, chromosome transmission fidelity factor 18): (TS28, knock-in reporter) PMID:24194600
- Erg: (TS28, immunohistochemistry) PMID:21060730; (TS22, RNA in situ) PMID:14681479
- Sars2: (TS22, RNA in situ) PMID:14681479
- Wars1: (TS28, knock-in reporter) PMID:24194600; (TS22, RNA in situ) PMID:14681479
- Btbd18: (TS28, RT-PCR) PMID:28292424
- Akt1: (TS28, western) PMID:12783884; (TS28, RT-PCR); 1 more
- Sirt7: (TS28, western) PMID:16618798
- Smim8: (TS28, knock-in reporter) PMID:24194600
- Ptprk: (TS20, RNA in situ) PMID:9510027; (TS22, RNA in situ) PMID:9510027
- Spry2: (TS22, western) PMID:20934536; (TS20, western) PMID:20934536; 2 more
- Spint1: (TS28, RT-PCR) PMID:20152175
- Lyn: (TS28, RT-PCR)
- Pde3a: (TS22, RNA in situ) PMID:14681479
- Ocln (occludin): (TS28, RT-PCR); (TS22, RNA in situ) PMID:14681479
- Trappc10: (TS22, RNA in situ) PMID:14681479
- Nme1: (TS22, RNA in situ) PMID:14681479
- Cdh3: (TS22, RNA in situ) PMID:14681479
- Fgf9: (TS25, RT-PCR) PMID:12666204; (TS24, RT-PCR) PMID:12666204; 6 more
- Rnf149: (TS22, RNA in situ) PMID:14681479
- Dbn1: (TS28, knock-in reporter) PMID:24194600
- Cul4a (cullin 4A): (TS28, knock-in reporter) PMID:24194600
- Tpsab1: (TS28, RT-PCR)
- Mcam: (TS28, knock-in reporter) PMID:24194600
- Gtf3c2: (TS22, RNA in situ) PMID:14681479
- Dars1: (TS22, RNA in situ) PMID:14681479
- Ripk4: (TS22, RNA in situ) PMID:12466854
- Hnf1a: (TS23, immunohistochemistry) PMID:17996499; (TS23, RT-PCR) PMID:17448459; 6 more
- Ptpro: (TS28, RT-PCR)
- Col18a1: (TS22, RNA in situ) PMID:14681479; (TS28, knock-in reporter) PMID:24194600
- Per2: (TS23, RNA in situ) PMID:21267068; (TS22, RNA in situ) PMID:14681479
- Hk3: (TS22, RNA in situ) PMID:17626619
- Scg2: (TS23, RNA in situ) PMID:21267068; (TS28, knock-in reporter) PMID:24194600; 1 more
- Mapkapk2 (MAP kinase-activated protein kinase 2): (TS28, knock-in reporter)
- Ppp1r11: (TS28, RT-PCR) PMID:17342733
- Txnrd1: (TS22, RNA in situ) PMID:14681479; (TS23, RNA in situ) PMID:21267068
- C1qa: (TS28, knock-in reporter) PMID:24194600
- 2610035D17Rik: (TS21, RT-PCR) PMID:23040067; (TS23, RT-PCR) PMID:23040067
- Ptpmt1: (TS28, RT-PCR) PMID:21986498
- Ptpn3: (TS23, RNA in situ) PMID:21267068
- G3bp1: (TS22, RNA in situ) PMID:14681479; (TS28, knock-in reporter) PMID:24194600
- Sec11a: (TS23, RNA in situ) PMID:21267068; (TS22, RNA in situ) PMID:14681479
- Acvr1c: (TS28, knock-in reporter) PMID:24194600
- Fnta (farnesyltransferase, CAAX box, alpha): (TS28, RT-PCR); (TS28, knock-in reporter) PMID:24194600
- Enah: (TS28, RT-PCR) PMID:1420303
- Cldn8 (claudin 8): (TS20, RT-PCR) PMID:22275141; (TS22, RNA in situ) PMID:14681479; 2 more
- Rfx6: (TS23, RNA in situ) PMID:20040487; (TS20, immunohistochemistry) PMID:20040487; 8 more
- Akr1a1: (TS22, RNA in situ) PMID:14681479
- Insm2 (insulinoma-associated 2): (TS21, RT-PCR) PMID:21343251; (TS23, RT-PCR) PMID:21343251; 2 more
- Eps15: (TS22, immunohistochemistry) PMID:10906484; (TS20, immunohistochemistry) PMID:10906484
- Ccdc30 (coiled-coil domain containing 30): (TS23, RNA in situ) PMID:21267068
- Ap3s1: (TS28, knock-in reporter) PMID:24194600
- Mki67: (TS22, RNA in situ) PMID:14681479; (TS24, immunohistochemistry) PMID:26378466; 8 more
- Gad2: (TS28, RT-PCR) PMID:9144428; (TS20, RNA in situ) PMID:10931484
- Fgf10: (TS25, RT-PCR) PMID:12666204; (TS23, RT-PCR) PMID:12666204; 6 more
- Sqstm1: (TS28, RT-PCR)
- R3hdm1: (TS28, knock-in reporter) PMID:24194600
- Slc40a1: (TS28, knock-in reporter)
- Reg3d: (TS23, immunohistochemistry) PMID:18192873; (TS28, immunohistochemistry) PMID:18192873; 1 more
- Col2a1: (TS22, RNA in situ) PMID:9119111
- Pou2af1: (TS28, RT-PCR)
- Ndufb9: (TS22, RNA in situ) PMID:14681479
- Trp53: (TS28, RT-PCR)
- Krtap11-1: (TS22, RNA in situ) PMID:12466854
- Mir365-2: (TS27, RT-PCR) PMID:17936263; (TS24, RT-PCR) PMID:17936263; 1 more
- Slc9a6: (TS28, RT-PCR); (TS28, knock-in reporter)
- Btf3: (TS22, RNA in situ) PMID:14681479; (TS23, RNA in situ) PMID:21267068
- Mars1: (TS22, RNA in situ) PMID:14681479
- Npnt (nephronectin): (TS21, immunohistochemistry) PMID:11470831
- Rab40c (Rab40C, member RAS oncogene family): (TS28, knock-in reporter) PMID:24194600
- Ugp2: (TS22, RNA in situ) PMID:14681479
- Gpr19 (G protein-coupled receptor 19): (TS28, RT-PCR)
- Sybu: (TS23, RNA in situ) PMID:21267068
- Tgif2: (TS23, RNA in situ) PMID:15749073; (TS26, RT-PCR) PMID:15749073; 3 more
- Pwp2: (TS22, RNA in situ) PMID:12466854
- Fto: (TS28, RT-PCR) PMID:18256137
- Mims2: (TS28, knock-in reporter) PMID:24194600
- Qtrt1: (TS22, RNA in situ) PMID:14681479
- Rpgrip1l: (TS28, RT-PCR) PMID:18256137
- Klk14: (TS28, knock-in reporter) PMID:24194600
- Atp5mc2: (TS22, RNA in situ) PMID:14681479
- Itga7: (TS28, RT-PCR)
- Srm: (TS22, RNA in situ) PMID:14681479
- Slc1a2: (TS28, RT-PCR)
- Med1: (TS28, northern) PMID:12093747
- 4930563E22Rik: (TS28, knock-in reporter) PMID:24194600
- Tmprss15: (TS22, RNA in situ) PMID:12466854
- Rxrg: (TS22, RNA in situ) PMID:14681479
- Timcc (TIM double twin CX3C motif chaperone): (TS23, RNA in situ) PMID:21267068
- Cript: (TS28, knock-in reporter) PMID:24194600
- Sdhb: (TS22, RNA in situ) PMID:17626619; (TS22, RNA in situ) PMID:14681479; 1 more
- Gba1: (TS26, RNA in situ) PMID:11749048; (TS27, RNA in situ) PMID:11749048
- Igf1: (TS22, RNA in situ) PMID:14681479
- Ubxn7: (TS28, knock-in reporter) PMID:24194600
- Gcdh: (TS28, RT-PCR)
- Eva1c: (TS22, RNA in situ) PMID:12466854
- Epha1: (TS21, RNA in situ) PMID:16446123; (TS24, RT-PCR) PMID:16446123; 2 more
- Tmem176b: (TS22, RNA in situ) PMID:14681479
- Eda2r: (TS28, RT-PCR) PMID:14749376
- Gnptg: (TS28, RT-PCR) PMID:15716021
- Cldn6: (TS23, RT-PCR) PMID:22275141; (TS22, RNA in situ) PMID:18213590; 3 more
- Slc39a1: (TS22, RNA in situ) PMID:14681479; (TS25, RNA in situ) PMID:10610721
- Tet2: (TS28, RT-PCR) PMID:20639862
- Dpm1: (TS22, RNA in situ) PMID:14681479
- Mir17: (TS22, RT-PCR) PMID:22764048
- Pttg1: (TS28, knock-in reporter) PMID:24194600
- Mrpl51: (TS28, knock-in reporter) PMID:24194600
- Cdkn1a: (TS28, knock-in reporter) PMID:24194600; (TS22, RNA in situ) PMID:14681479; 3 more
- Trim9: (TS22, RNA in situ) PMID:14681479; (TS22, RNA in situ) PMID:17953485
- Ubash3a (ubiquitin associated and SH3 domain containing, A): (TS22, RNA in situ) PMID:12466854
- Ppip5k2: (TS23, RNA in situ) PMID:21267068; (TS28, knock-in reporter) PMID:24194600
- Wbp1l: (TS28, knock-in reporter) PMID:24194600
- Ptch2: (TS28, knock-in reporter); (TS20, RT-PCR) PMID:26932670; 1 more
- Sars1: (TS28, knock-in reporter) PMID:24194600
- Rela: (TS20, western) PMID:31323030
- Irx1: (TS28, knock-in reporter) PMID:24194600; (TS22, RNA in situ) PMID:14681479; 1 more
- Tgfb2: (TS20, RT-PCR) PMID:12666204; (TS23, RT-PCR) PMID:12666204; 5 more
- Tst: (TS22, RNA in situ) PMID:14681479
- Pdzd8: (TS28, knock-in reporter) PMID:24194600
- Bhlhe40 (basic helix-loop-helix family, member e40): (TS28, knock-in reporter) PMID:24194600
- Ces1d: (TS23, RNA in situ) PMID:21267068; (TS22, RNA in situ) PMID:14681479
- Fam120b: (TS28, knock-in reporter) PMID:24194600
- Rora: (TS28, RT-PCR)
- Gsto2 (glutathione S-transferase omega 2): (TS22, RNA in situ) PMID:14681479
- Mdp1: (TS28, knock-in reporter) PMID:24194600
- Iqgap2: (TS28, knock-in reporter) PMID:24194600
- Arhgef15: (TS28, knock-in reporter) PMID:24194600
- Islr: (TS28, immunohistochemistry) PMID:31439548; (TS28, knock-in reporter) PMID:31439548
- Ddx3x: (TS22, RNA in situ) PMID:14681479
- Arl10: (TS28, knock-in reporter) PMID:24194600
- Tle3: (TS27, immunohistochemistry) PMID:24487024; (TS23, immunohistochemistry) PMID:24487024; 6 more
- Dgkz: (TS22, RNA in situ) PMID:14681479
- Dusp16: (TS22, RNA in situ) PMID:14681479
- Dusp7: (TS22, RNA in situ) PMID:14681479
- Prkcq: (TS28, knock-in reporter) PMID:24194600
- C2cd4c: (TS21, RT-PCR) PMID:27349930; (TS25, RT-PCR) PMID:27349930; 5 more
- Slc3a1: (TS28, knock-in reporter) PMID:24194600
- Ccdc92: (TS28, knock-in reporter) PMID:24194600
- Phlda1: (TS23, RNA in situ) PMID:21267068
- Wdr31: (TS23, RNA in situ) PMID:21267068
- Chrac1: (TS28, knock-in reporter) PMID:24194600
- Ncald: (TS28, knock-in reporter) PMID:24194600
- Mir29b-1: (TS28, RT-PCR) PMID:17936263; (TS27, RT-PCR) PMID:17936263; 1 more
- Jun: (TS22, RNA in situ) PMID:14681479
- Gna13: (TS28, knock-in reporter) PMID:24194600
- Pibf1: (TS28, knock-in reporter) PMID:24194600
- Hsd11b2: (TS22, RNA in situ) PMID:14681479
- Spry3 (sprouty RTK signaling antagonist 3): (TS20, RT-PCR) PMID:20934536
- Ap1m2: (TS24, RNA in situ) PMID:10338135; (TS23, RNA in situ) PMID:21267068
- Tgfb3: (TS27, RT-PCR) PMID:12666204; (TS21, RT-PCR) PMID:12666204; 5 more
- Prim1: (TS22, RNA in situ) PMID:14681479
- Pim3: (TS25, RNA in situ) PMID:10713710
- Stambp: (TS28, knock-in reporter) PMID:24194600
- Zwilch: (TS28, knock-in reporter) PMID:24194600
- Aard: (TS28, knock-in reporter) PMID:24194600
- Axl (AXL receptor tyrosine kinase): (TS28, knock-in reporter); (TS28, RT-PCR)
- Sdhd: (TS22, RNA in situ) PMID:17626619; (TS22, RNA in situ) PMID:14681479
- Eci2 (enoyl-Coenzyme A delta isomerase 2): (TS28, knock-in reporter) PMID:24194600
- Srpk1: (TS22, RNA in situ) PMID:14681479
- Dyrk2: (TS28, northern) PMID:11159515
- Epcam: (TS22, RNA in situ) PMID:14681479; (TS23, RNA in situ) PMID:21267068
- Cdk14: (TS28, northern) PMID:9547506
- Urod: (TS22, RNA in situ) PMID:14681479
- Nkd1 (naked cuticle 1): (TS23, RNA in situ) PMID:21267068
- Frmd5: (TS23, RNA in situ) PMID:21267068
- Stx16: (TS28, knock-in reporter) PMID:24194600
- Cyp7b1: (TS28, RT-PCR)
- Dicer1: (TS22, RNA in situ) PMID:14681479; (TS28, knock-in reporter) PMID:24194600
- Nudt19: (TS28, knock-in reporter) PMID:24194600; (TS23, RNA in situ) PMID:21267068
- Ndufs1: (TS22, RNA in situ) PMID:14681479; (TS23, RNA in situ) PMID:21267068
- Rida: (TS23, RNA in situ) PMID:21267068; (TS28, RT-PCR)
- Eif1b (eukaryotic translation initiation factor 1B): (TS28, knock-in reporter) PMID:24194600
- Arhgef11: (TS28, knock-in reporter) PMID:24194600
- Phc3: (TS28, knock-in reporter) PMID:24194600
- Nop10: (TS28, knock-in reporter) PMID:24194600
- Col6a1: (TS22, RNA in situ) PMID:14681479
- Pld1: (TS22, RNA in situ) PMID:14681479
- Epha6: (TS20, RT-PCR) PMID:16446123; (TS21, RNA in situ) PMID:16446123
- Ppt1 (palmitoyl-protein thioesterase 1): (TS22, RNA in situ) PMID:14681479
- Furin (furin, paired basic amino acid cleaving enzyme): (TS28, knock-in reporter) PMID:24194600
- F11r: (TS26, RT-PCR) PMID:18554416; (TS23, RNA in situ) PMID:21267068; 2 more
- Ass1: (TS22, RNA in situ) PMID:14681479
- Pyy: (TS23, immunohistochemistry) PMID:10903178; (TS23, RNA in situ) PMID:21267068
- Adk: (TS23, RNA in situ) PMID:21267068; (TS22, RNA in situ) PMID:14681479; 1 more
- Casp6: (TS23, RNA in situ) PMID:21267068
- Brd2: (TS28, northern) PMID:9811568; (TS22, RNA in situ) PMID:17609113
- Dhx9: (TS23, RNA in situ) PMID:21267068
- C1galt1: (TS22, RNA in situ) PMID:14681479
- Sebox: (TS28, RT-PCR) PMID:22805237
- Ndufa12: (TS22, RNA in situ) PMID:14681479
- Aldh7a1: (TS22, RNA in situ) PMID:14681479
- Uchl1: (TS27, immunohistochemistry) PMID:12798294; (TS27, immunohistochemistry) PMID:17355878; 9 more
- Nfix: (TS22, RNA in situ) PMID:14681479
- Mir7-2: (TS23, RNA in situ) PMID:22764048; (TS28, RT-PCR) PMID:17936263; 11 more
- Aurka: (TS28, knock-in reporter) PMID:24194600
- Slc39a3 (solute carrier family 39 (zinc transporter), member 3): (TS28, northern) PMID:14525987
- Gdi2: (TS22, RNA in situ) PMID:14681479
- Tmem161b: (TS28, knock-in reporter) PMID:24194600
- Srprb (signal recognition particle receptor, B subunit): (TS28, knock-in reporter) PMID:24194600
- Maf: (TS25, RNA in situ) PMID:16580660
- Ccn1 (cellular communication network factor 1): (TS21, RT-PCR) PMID:31323030; (TS22, RNA in situ) PMID:14681479
- Reg3g: (TS27, RT-PCR) PMID:17936263; (TS28, RT-PCR) PMID:17936263; 1 more
- Negr1: (TS22, RNA in situ) PMID:14681479
- Mir367: (TS24, RT-PCR) PMID:17936263; (TS27, RT-PCR) PMID:17936263; 1 more
- Nme3: (TS22, RNA in situ) PMID:14681479
- Lipg: (TS22, RNA in situ) PMID:14681479
- Rnf20 (ring finger protein 20): (TS28, knock-in reporter) PMID:24194600
- Lig1 (ligase I, DNA, ATP-dependent): (TS22, RNA in situ) PMID:14681479
- Arih2 (ariadne RBR E3 ubiquitin protein ligase 2): (TS28, knock-in reporter) PMID:24194600
- Mir365-1: (TS24, RT-PCR) PMID:17936263; (TS27, RT-PCR) PMID:17936263; 1 more
- Rpp30: (TS23, RNA in situ) PMID:21267068
- Frs2: (TS28, knock-in reporter) PMID:24194600
- Pard6a: (TS28, knock-in reporter) PMID:24194600
- Cdk5rap1: (TS23, RNA in situ) PMID:21267068
- Tmprss3: (TS22, RNA in situ) PMID:12466854
- Cldn10: (TS28, RT-PCR) PMID:22275141; (TS23, RNA in situ) PMID:21267068; 1 more
- Nrdc: (TS24, RNA in situ) PMID:9479496
- Syne4: (TS23, RNA in situ) PMID:21267068
- Dmbt1: (TS25, western) PMID:8543783; (TS23, western) PMID:8543783; 6 more
- Clpp: (TS28, northern) PMID:10754102
- Mmgt2: (TS28, knock-in reporter) PMID:24194600
- Lasp1: (TS22, RNA in situ) PMID:17609113
- Dpyd: (TS22, RNA in situ) PMID:14681479
- Src: (TS28, western) PMID:21901128; (TS28, RT-PCR)
- St3gal3: (TS21, RNA in situ) PMID:10403125
- Me3: (TS22, RNA in situ) PMID:14681479
- Rab27b: (TS28, knock-in reporter) PMID:24194600
- Igkc: (TS28, RT-PCR)
- Kifc2: (TS28, knock-in reporter) PMID:24194600
- Galnt1: (TS22, RNA in situ) PMID:14681479
- Scd3: (TS23, RNA in situ) PMID:21267068
- Adipor2: (TS20, RNA in situ) PMID:15939384; (TS28, knock-in reporter) PMID:24194600; 3 more
- Prkab1: (TS28, knock-in reporter) PMID:24194600
- Amd1: (TS22, RNA in situ) PMID:14681479
- Pgam2: (TS22, RNA in situ) PMID:17626619; (TS22, RNA in situ) PMID:14681479
- Sox13 (SRY (sex determining region Y)-box 13): (TS23, RT-PCR) PMID:12815626; (TS23, RT-PCR) PMID:16306355; 9 more
- Akt2: (TS28, RT-PCR) PMID:12783884
- Etv6: (TS22, RNA in situ) PMID:14681479; (TS22, RNA in situ) PMID:17609113
- Nrip1: (TS22, RNA in situ) PMID:14681479
- Dpy30: (TS23, RNA in situ) PMID:21267068
- Polr3e: (TS22, RNA in situ) PMID:14681479
- Sox15: (TS22, RT-PCR) PMID:17448459; (TS21, RT-PCR) PMID:17448459; 4 more
- Yod1: (TS28, knock-in reporter) PMID:24194600
- Prpf6: (TS28, knock-in reporter) PMID:24194600
- Ankfy1: (TS28, knock-in reporter) PMID:24194600
- Pold4: (TS22, RNA in situ) PMID:14681479
- Mir291b: (TS23, RNA in situ) PMID:21267068
- Isca1: (TS28, knock-in reporter) PMID:24194600
- Efna3: (TS22, RT-PCR) PMID:16446123; (TS20, RT-PCR) PMID:16446123; 1 more
- Hepacam2: (TS21, RT-PCR) PMID:18554416; (TS23, RT-PCR) PMID:18554416; 1 more
- Prss1: (TS22, RT-PCR) PMID:31006513; (TS23, RNA in situ) PMID:21267068
- Map2k4: (TS22, RNA in situ) PMID:14681479
- Tox4: (TS28, knock-in reporter) PMID:24194600
- Htr2b: (TS28, RT-PCR)
- Pptc7: (TS28, knock-in reporter) PMID:24194600
- Cnot8: (TS28, western) PMID:21741365
- Elovl2: (TS22, RNA in situ) PMID:14681479
- Cad: (TS22, RNA in situ) PMID:14681479
- Serpina1a: (TS23, RNA in situ) PMID:21267068
- Cbx4: (TS28, knock-in reporter) PMID:24194600
- Sack1f: (TS23, RNA in situ) PMID:21267068
- Btg3: (TS22, RNA in situ) PMID:14681479; (TS22, RNA in situ) PMID:12466854
- Ppp6r2: (TS28, knock-in reporter) PMID:24194600
- Ffar1: (TS28, knock-in reporter) PMID:24194600
- Ube2h: (TS28, RT-PCR)
- Boc: (TS21, RNA in situ) PMID:11891987; (TS23, RNA in situ) PMID:11891987; 1 more
- Adgre5 (adhesion G protein-coupled receptor E5): (TS28, RT-PCR); (TS28, knock-in reporter)
- Smoc1: (TS28, knock-in reporter) PMID:24194600; (TS23, RNA in situ) PMID:21267068
- Cck: (TS22, RNA in situ) PMID:17953485; (TS22, RNA in situ) PMID:14681479; 1 more
- Naip1: (TS28, RT-PCR)
- Pcyt2: (TS22, RNA in situ) PMID:14681479
- Kcnh6 (potassium voltage-gated channel, subfamily H (eag-related), member 6): (TS28, knock-in reporter) PMID:24194600
- Cnot3: (TS28, western) PMID:21741365
- Pskh1: (TS28, knock-in reporter) PMID:24194600
- Fgd4: (TS23, RNA in situ) PMID:21267068
- Usp38: (TS28, knock-in reporter) PMID:24194600
- Cib1: (TS28, knock-in reporter) PMID:24194600
- Ptma: (TS28, knock-in reporter) PMID:24194600
- Acap1: (TS28, knock-in reporter) PMID:24194600
- Fgfr4: (TS24, RT-PCR) PMID:12666204; (TS25, RT-PCR) PMID:12666204; 7 more
- Mir147 (microRNA 147): (TS24, RT-PCR) PMID:17936263; (TS27, RT-PCR) PMID:17936263; 1 more
- Tyw1: (TS28, knock-in reporter) PMID:24194600
- Hsd3b6: (TS22, RNA in situ) PMID:14681479
- Aqp8: (TS28, RT-PCR) PMID:9388476
- Rnu6: (TS23, RNA in situ) PMID:22764048
- Aldoa: (TS22, RNA in situ) PMID:17626619; (TS22, RNA in situ) PMID:14681479; 1 more
- Efna2: (TS22, RT-PCR) PMID:16446123; (TS20, RT-PCR) PMID:16446123; 1 more
- Hsd17b10: (TS22, RNA in situ) PMID:14681479
- Prkcg: (TS28, RT-PCR)
- Msto1: (TS22, RNA in situ) PMID:14681479
- Fas: (TS28, RT-PCR)
- Clybl: (TS22, RNA in situ) PMID:14681479
- Ptges2: (TS22, RNA in situ) PMID:14681479
- Adam21: (TS28, RT-PCR)
- Vps9d1: (TS28, knock-in reporter) PMID:24194600
- Cyb5b: (TS23, RNA in situ) PMID:21267068
- Gnai1 (G protein subunit alpha i1): (TS28, knock-in reporter) PMID:24194600
- Vim (vimentin): (TS22, RNA in situ) PMID:14681479
- Stk16: (TS28, knock-in reporter) PMID:24194600
- Rin3: (TS28, knock-in reporter) PMID:24194600
- Tle1: (TS22, RNA in situ) PMID:14681479; (TS23, immunohistochemistry) PMID:22434868
- Twsg1: (TS28, RT-PCR)
- Pten: (TS25, RNA in situ) PMID:10381580
- Angpt1: (TS20, RT-PCR) PMID:10359181; (TS26, RT-PCR) PMID:10359181; 1 more
- Meg3: (TS28, RT-PCR) PMID:10950864; (TS22, RNA in situ) PMID:9626496
- Ttyh1: (TS22, RNA in situ) PMID:14681479; (TS22, RNA in situ) PMID:17953485; 1 more
- Jund: (TS28, RT-PCR)
- Irx2: (TS22, RNA in situ) PMID:14681479; (TS26, RT-PCR) PMID:18554416; 2 more
- Cmklr2: (TS27, RT-PCR) PMID:24589776
- Rexo4: (TS28, knock-in reporter) PMID:24194600
- Plod1: (TS22, RNA in situ) PMID:14681479
- Pdcd10: (TS22, RNA in situ) PMID:16455310
- Anxa5: (TS28, RT-PCR)
- Mccc1: (TS22, RNA in situ) PMID:14681479
- Spatc1l: (TS22, RNA in situ) PMID:12466854
- Anp32a: (TS22, RNA in situ) PMID:14681479
- Mir375: (TS22, RT-PCR) PMID:22764048; (TS23, RNA in situ) PMID:21267068; 1 more
- Ndufb3: (TS22, RNA in situ) PMID:14681479
- Slc25a25: (TS28, knock-in reporter) PMID:24194600
- Dmap1: (TS28, knock-in reporter) PMID:24194600
- Psme2: (TS28, RT-PCR) PMID:11345588
- Tcf7l2: (TS23, RNA in situ) PMID:21267068; (TS23, RNA in situ) PMID:21673050; 3 more
- Upf2: (TS28, western) PMID:27149259
- Srsf11: (TS28, knock-in reporter) PMID:24194600
- Cnot7: (TS28, western) PMID:21741365
- Cog7: (TS28, knock-in reporter) PMID:24194600
- Cst3: (TS28, knock-in reporter) PMID:24194600
- Gcsam: (TS28, RT-PCR)
- Dsc2: (TS28, RT-PCR)
- Sacm1l: (TS28, knock-in reporter) PMID:24194600
- Natd1 (N-acetyltransferase domain containing 1): (TS23, RNA in situ) PMID:21267068
- Strap: (TS23, RNA in situ) PMID:21267068
- Gucy1b1: (TS22, RNA in situ) PMID:14681479; (TS23, RNA in situ) PMID:21267068
- Csgalnact1 (chondroitin sulfate N-acetylgalactosaminyltransferase 1): (TS22, RNA in situ) PMID:14681479
- Fermt1: (TS23, RNA in situ) PMID:21267068
- Rnf31 (ring finger protein 31): (TS28, RT-PCR) PMID:11345588
- Pla2g2f (phospholipase A2, group IIF): (TS22, RNA in situ) PMID:14681479
- Phkg2: (TS28, knock-in reporter) PMID:24194600
- Ddx41: (TS23, RNA in situ) PMID:21267068
- Fgf11: (TS20, RT-PCR) PMID:12666204; (TS25, RT-PCR) PMID:12666204; 6 more
- Dppa1 (developmental pluripotency associated 1): (TS28, knock-in reporter) PMID:24194600
- Exo1 (exonuclease 1): (TS23, RNA in situ) PMID:21267068
- Fscn1: (TS28, knock-in reporter) PMID:24194600
- Papola: (TS22, RNA in situ) PMID:14681479
- Neurod4: (TS23, RNA in situ) PMID:10903178
- Arf1: (TS28, knock-in reporter) PMID:24194600
- Avpr1a: (TS28, RT-PCR)
- Neurod1 (neurogenic differentiation 1): (TS25, RT-PCR) PMID:10757813; (TS21, knock-in reporter) PMID:23408910; 28 more
- Notch3: (TS28, knock-in reporter) PMID:24194600; (TS27, RT-PCR) PMID:14702043; 5 more
- Whamm: (TS28, knock-in reporter) PMID:24194600
- Pgcka1: (TS23, RNA in situ) PMID:21267068
- Pomgnt1: (TS22, RNA in situ) PMID:14681479
- Enc1: (TS22, RNA in situ) PMID:14681479
- Adcy5: (TS22, RNA in situ) PMID:14681479
- Strn4: (TS28, knock-in reporter) PMID:24194600
- Cer1: (TS28, RT-PCR)
- Vps26c: (TS22, RNA in situ) PMID:12466854
- Rnmt: (TS28, knock-in reporter) PMID:24194600
- Psmd5: (TS28, knock-in reporter) PMID:24194600
- Odc1: (TS22, RNA in situ) PMID:14681479; (TS28, knock-in reporter) PMID:24194600
- S100a10: (TS22, RNA in situ) PMID:14681479
- Rgs5 (regulator of G-protein signaling 5): (TS28, RT-PCR); (TS28, knock-in reporter)
- Uqcrc1 (ubiquinol-cytochrome c reductase core protein 1): (TS22, RNA in situ) PMID:14681479
- Grb7: (TS22, immunohistochemistry) PMID:39343875
- Fdps: (TS22, RNA in situ) PMID:14681479
- Clu: (TS28, northern) PMID:8354695; (TS22, RNA in situ) PMID:14681479; 3 more
- Pbxip1: (TS22, RNA in situ) PMID:21362171
- Rdx: (TS28, knock-in reporter) PMID:24194600
- Usf3: (TS28, knock-in reporter) PMID:24194600
- Nr5a2: (TS23, RNA in situ) PMID:16003771; (TS23, RNA in situ) PMID:21267068; 7 more
- Rrm1: (TS22, RNA in situ) PMID:14681479
- Ccndbp1: (TS28, RT-PCR)
- Dlat: (TS22, RNA in situ) PMID:14681479
- Pglyrp3: (TS22, RNA in situ) PMID:14681479
- Pttg1ip: (TS22, RNA in situ) PMID:12466854
- Atrip: (TS28, knock-in reporter) PMID:24194600
- Abcg8: (TS28, knock-in reporter) PMID:24194600
- Zfp119a: (TS28, knock-in reporter) PMID:24194600
- Mir148a: (TS28, RT-PCR) PMID:17936263; (TS27, RT-PCR) PMID:17936263; 1 more
- Kif4: (TS22, RNA in situ) PMID:14681479
- Pcsk9: (TS23, RNA in situ) PMID:21267068
- Psat1 (phosphoserine aminotransferase 1): (TS22, RNA in situ) PMID:14681479
- Mir16-1 (microRNA 16-1): (TS27, RT-PCR) PMID:17936263; (TS28, RT-PCR) PMID:17936263; 1 more
